Hylopetes spadiceus: curated Gene Ontology annotations
Source: UniProt-GOA
Evidence codes: ISS sequence or structural similarity

mitochondrial inner membrane (cellular component, GO:0005743)
- MT-CYB (Cytochrome b): located in, ISS
